Organism: Homo sapiens
Source: MSigDB 2026.2.Hs, positional gene sets

Members (16):
- AADAT (aminoadipate aminotransferase)
- APOBEC3AP1 (apolipoprotein B mRNA editing enzyme catalytic subunit 3A pseudogene 1)
- CLCN3 (Cl-/H+ antiporter 3)
- ENSG00000301423
- HPF1 (histone PARylation factor 1)
- HPF1-DT (HPF1 divergent transcript)
- HSP90AA6P (heat shock protein 90 alpha family class A member 6, pseudogene)
- LINC01612 (long independently transcribed non-coding RNA 1612)
- LINC02275 (long independently transcribed non-coding RNA 2275)
- LINC02382 (long independently transcribed non-coding RNA 2382)
- LINC02512 (long independently transcribed non-coding RNA 2512)
- MFAP3L (microfibril associated protein 3 like)
- NEK1 (NIMA related kinase 1)
- PTGES3P3 (prostaglandin E synthase 3 pseudogene 3)
- RNU6ATAC13P (RNA, U6atac small nuclear 13, pseudogene)
- SH3RF1 (SH3 domain containing ring finger 1)

Set: chr4q33
Ensembl 116 genes in cytogenetic band chr4q33
Exact source: Ensembl 116 human gene annotation on the GRCh38.p14 reference chromosomes only.
